Kinase: PKCE/Prkce
Species: Rattus norvegicus
Database: PTMsigDB
Category: kinase substrate sites curated by PhosphoSitePlus

Substrates and sites (5):
- Gja1 (gap junction protein, alpha 1): S368; S262
- Kcnc1 (potassium voltage-gated channel subfamily C member 1): S503
- Q99JE6: S1105
- Scn10a (sodium voltage-gated channel alpha subunit 10): S1452
- Trpv1 (transient receptor potential cation channel, subfamily V, member 1): S800; S502
